hsa-miR-3915
Homo sapiens, Harmonizome dataset TargetScan Predicted Conserved microRNA Targets

Link: http://www.targetscan.org/cgi-bin/targetscan/vert_70/targetscan.cgi?mirg=hsa-miR-3915
Set type: microRNA
Association: target gene-microRNA associations predicted using conserved miRNA seed sequences
Measurement: association by computational motif search

Genes (315):
CLDN1 MYSM1 KLK7 IPO11 YBX3 APOLD1 NSD2 ZBTB43 TOP1 BTG1 KLF3 TCEANC PRPF4 WFIKKN2 OSBP ZDHHC6 ME1 DOP1B ARID4B BCAT1 ELFN2 SPTBN1 SYTL5 MOB1B EFTUD2
ODAM LRRC55 PLN CNTN4 TMEM250 HIF1AN SLC29A2 ANP32E SFXN1 ADAMTS18 ADAR XPO1 LUZP4 FBXL2 ATRX FHL1 RBMS3 HNRNPH2 FUT9 GNA12 SLC25A22 CEP85 ASF1A RAP2C FIGN
ESRP2 PLCD4 AMMECR1L EYA4 ZMAT1 SEMA5A RPL36A-HNRNPH2 LFNG HSP90B1 MEIS2 CXCL11 ADGRL2 EXOC8 PPT2 TJP2 NTRK2 CASP8AP2 ERCC4 LIX1 ATP6V0A2 INSR GOLGA3 NAA25 ZFP36L2 SYN3
ZNF3 RAPGEF2 ACSL3 OST4 RUNX1T1 YWHAG CLIP2 SNX21 PTPN11 RPRD1B YWHAZ UNC80 ABHD3 PLPP7 MICOS10 HIPK2 ARHGEF9 HOXC10 ZCCHC3 CPT2 STX16 TRIM32 DICER1 OR51E2 NIPA2
CHMP1B FAM222B MIDEAS EP300 CLYBL ARHGEF26 SH3BP4 SLC17A5 RAB11A NET1 TMEM185A SPATA6L UBE2W RTL5 TRPM7 ADA2 GLO1 CDH22 CCNP ETV6 UBE2D3 MMRN1 NDST3 PLAT ZNF260
UQCRB EIF4E PALM2AKAP2 DDN SAR1A SLC16A2 RSBN1L EPHA8 PSORS1C2 ENSA HAPSTR1 JAG2 MRPS33 MGLL TMEM121B PIP5K1A ARK2N MANEA CCDC141 SLC35E4 IL6R ZNF652 DCLK1 PECAM1 NIPAL4
ITSN1 OTX1 SUN1 CAPRIN1 NKAIN2 PTP4A2 METAP1 MYLK4 SIX4 RAB3B CERS6 LDB3 HIC1 OTUD7B DDX3X SOX9 GTPBP1 ST3GAL1 RASSF6 AMOTL2 DIP2C CCDC149 UBR7 PSTPIP2 TAOK1
TGFBR2 G6PD FMNL3 SLC39A9 RABL3 CNGB3 ACVR2B IPO5 NOL4L TAF9B EGR3 SETDB2 KIF2C FZD3 TGFB2 WSCD2 CASC3 VDR AP1S3 SERTAD2 ZBTB7A TLCD2 ZNF609 MYT1 SMTNL2
TENT5C GREM1 IL18R1 CHTF8 DMRTB1 ZDHHC9 BMPR2 RPS6KA3 WNT5A SYT6 KMT2D PPP1R9B UBXN7 PLEK COL11A2 PAG1 DLC1 CCER1 RGL1 PPIF PRRT1 WIPF2 ADIPOQ FNDC5 DLG2
NADK SLC10A2 SMC1A SYNPO2 RIMKLA ZNF618 MTFR1L FAABTP ARPP19 PDE7B NXF1 TM9SF4 TRIM44 SYNCRIP ITPKA SYT14 CPEB2 TRPS1 SFXN2 FAM219A KREMEN1 C1GALT1 RASD2 AGFG1 PKHD1
FTO SEC14L5 SMARCC2 TNRC6C ARHGEF12 ZNF704 TANC2 SCARB2 KCNH1 HNRNPU ICE2 TENT4B KLF12 DNAJC18 NRK ARNT MAP3K20 NUFIP2 SLC30A6 SCAI FASTKD2 ZNF516 PCGF3 TRIM25 SH3PXD2A
CACUL1 MAPKBP1 NAPEPLD STX11 RALGAPA2 AAK1 PEX19 ESRRG ARK2C SP1 LUZP1 MTMR3 ANKH CRISPLD2 FKBP4 TMEM178B ENTPD1 PTAR1 PLXNA4 BMF KPNA4 ZNF566 PPARGC1B CTDSP2 ONECUT2
SLC6A6 STX6 SLC6A17 SEMA3D KCMF1 ITGAV PODNL1 ENAH GNAT1 ADARB2 WDR82 UCK2 MACC1 SHROOM4 ANKRD52
